sphingosine-1-phosphate phosphatase activity
Aspergillus nidulans FGSC A4, Gene Ontology annotations

Catalysis of the reaction: sphingosine 1-phosphate + H2O = sphingosine + phosphate.

Identifier: GO:0042392
Synonyms: sphingosine-1-phosphate phosphohydrolase activity; SPP phosphatase activity; SPPase activity
Parent terms: is a lipid phosphatase activity
Aspect: molecular function
Evidence codes: IBA biological aspect of ancestor

Genes annotated directly (1):
- ANIA_02688 (PAP2 domain protein): enables, IBA
